Organism: Schizosaccharomyces pombe
Source: Gene Ontology annotations
Aspect: biological process
Evidence codes: EXP inferred from experiment; IGI genetic interaction; IMP mutant phenotype

Genes annotated directly (10):
- cdc2 (cyclin-dependent protein kinase Cdk1/Cdc2): involved in, IMP PMID:17804800
- csi1 (protein Csi1): involved in, EXP PMID:39833200
- fkh2 (DNA-binding forkhead transcription factor Fkh2): involved in, IMP PMID:26804917
- gtr1 (Gtr1/RagA G protein Gtr1): involved in, EXP PMID:22344254
- gtr2 (RagC/D GTPase Gtr2): involved in, EXP PMID:22344254
- pat1 (serine/threonine protein kinase Ran1/Pat1): involved in, IGI with mei2 PMID:9062192
- pka1 (cAMP-dependent protein kinase catalytic subunit Pka1): involved in, IMP PMID:19584544
- puc1 (G1 cyclin Puc1): involved in, IGI with zfs1 PMID:29084823
- rad24 (14-3-3 protein Rad24): involved in, IMP PMID:19584544
- tor2 (TORC1 serine/threonine protein kinase Tor2): involved in, IMP PMID:17121544; EXP PMID:22344254; IMP PMID:24741065

GO term: negative regulation of cell cycle switching, mitotic to meiotic cell cycle
Any process that stops, prevents, or reduces the frequency, rate, or extent of mitotic to meiotic cell cycle switching, the process in which a cell switches cell cycle mode from mitotic to meiotic division.
Identifier: GO:0110045
Parent terms: is a negative regulation of cell cycle process; is a positive regulation of mitotic cell cycle; is a regulation of cell cycle switching, mitotic to meiotic cell cycle
Regulates: negatively regulates cell cycle switching, mitotic to meiotic cell cycle
